Notch-HLH transcription pathway
Homo sapiens, Harmonizome dataset Reactome Pathways 2024

Link: https://reactome.org/PathwayBrowser/#/R-HSA-350054
Set type: pathway
Association: protein-pathway associations from curated pathways
Measurement: association by literature curation

Genes (28):
- RBPJ (recombination signal binding protein for immunoglobulin kappa J region)
- MAMLD1 (mastermind like domain containing 1)
- HDAC7 (histone deacetylase 7)
- HDAC5 (histone deacetylase 5)
- MAML3 (mastermind like transcriptional coactivator 3)
- NOTCH2 (notch receptor 2)
- HDAC10 (histone deacetylase 10)
- MAML2 (mastermind like transcriptional coactivator 2)
- HDAC9 (histone deacetylase 9)
- HDAC1 (histone deacetylase 1)
- HDAC2 (histone deacetylase 2)
- NCOR2 (nuclear receptor corepressor 2)
- MAML1 (mastermind like transcriptional coactivator 1)
- HDAC6 (histone deacetylase 6)
- KAT2A (lysine acetyltransferase 2A)
- HDAC11 (histone deacetylase 11)
- HDAC3 (histone deacetylase 3)
- TBL1XR1 (TBL1X/Y related 1)
- HDAC4 (histone deacetylase 4)
- NOTCH4 (notch receptor 4)
- HDAC8 (histone deacetylase 8)
- NOTCH1 (notch receptor 1)
- KAT2B (lysine acetyltransferase 2B)
- CREBBP (CREB binding lysine acetyltransferase)
- NOTCH3 (notch receptor 3)
- SNW1 (SNW domain containing 1)
- TBL1X (transducin beta like 1 X-linked)
- NCOR1 (nuclear receptor corepressor 1)
